# ZNF366 (zinc finger protein 366)

Organism: Homo sapiens
Source: ChEA3 tissue library, liver
Content: genes co-expressed with the factor in samples of this tissue

Co-expressed genes (300):
RP11-708L7.7 SPIC RP11-201O14.2 TRDV2 SEPHS1P6 UBE2Q2P10 GMFBP1 SSR1P2 CTD-2278B20.1 VPS25P1 PTGES3P3 RP11-255B23.1 CYP51A1P1 SLC26A5 RP11-18B3.3 AC073476.1 RP11-49I11.3 NUTF2P8 GS1-388B5.3 RP11-91K8.2 RPL36AP21 H1-8 STYX PTGES3P2 RP4-791C19.1
CTSLP4 P2RY13 RP11-629F19.1 RP1-136J15.5 B3GAT3P1 DNAJB8 HIF1AP1 CYP51A1P2 RP11-84C10.1 HNRNPA1P24 RP11-372E1.7 POM121L4P RPL10AP5 RAB39A RP11-768G7.1 RP11-641C17.4 RP11-416L21.1 RP4-560B9.6 TPT1P3 PSMD10P3 SMIM35 RP11-49I11.2 DPRXP3 RP11-259P15.4 ST13P10
RP11-351I24.3 RPS20P5 RP11-545A16.3 HMGB1P41 RP11-395N6.4 DPRXP2 AP000857.2 RPL23AP89 PROP1 RP11-778J16.2 HSPA8P20 RP11-466F5.4 TMCO5B RNF13 LYPLA2P2 RP11-289I10.2 AC107081.1 RNF7P1 AC073464.4 RP11-849F2.10 RP11-18M17.1 RP11-730A19.9 ENSAP2 TOMM20L PSMA2P1
CFL2 RPL29P33 GFM1 RPL36AP41 PMP2 RP11-777F6.3 NLRP9P1 API5P1 AC012065.5 CCDC185 GRIN3A AXDND1 SETP14 RPL12P12 RP11-434H6.2 AP000620.1 RPS24P13 RP11-218F4.2 INSM2 RP11-91A18.1 PLSCR2 ANGPTL1 EDNRB RP1-81D8.4 KCNA5
RP11-501M7.1 PTTG1P1 SNRPEP4 SERPINA10 HNRNPCP9 RP11-647O20.1 GOLIM4 PTPN2P2 FBXL3 ARL11 FAM228A P2RY14 AC005086.3 RP11-761B3.1 AC017078.1 LRRC2 PPIHP1 GDI2P2 OMA1 OR7E100P CD180 NUDT10 RP4-714D9.4 CDK7P1 ABC12-47964100C23.1
PRORP RP11-114M1.3 MTATP6P13 AOX1 IL3 HSPE1P11 AC016629.7 ACAT1 RP11-479I16.2 RPS27P29 AC010733.5 PIK3R4 GTF2IRD2P1 NPM1P17 TPT1P2 LIPJ ADCYAP1R1 EAPP AC242988.1 PROS1 ATP6V1G1P7 PROS2P RP1-146I3.1 SETP10 CBX3P4
RP11-51F16.8 FAM177A1 COL6A6 RPL22P11 TRAV9-2 LRRC74A RP11-119F19.4 RP11-83M16.3 GJA4 RP11-115P21.1 NUDT16 RP11-5P22.1 RPL21P10 NR5A2 LGR6 VPS36 CTD-2540L5.9 NUS1P1 CABP4 TPT1P14 HSPE1P2 MBIP ZMYND19P1 RP11-452G18.1 C1DP5
FCHO2 SLC2A2 DDX59 RPS12P2 SAMM50P1 CP RP11-603K19.1 RP13-258O15.1 CD86 DTD2 NCK1 C2 RP11-21M7.2 RAD17P2 PTGR2 RP11-545M17.2 ARL13B TMEM100 RPL23AP94 AC007327.6 CBX5P1 ABHD10 HECTD1 RP11-99A14.1 TPT1P13
DHH NKAPL AC011742.3 RP11-320L11.2 IL12B RP11-345J4.3 WFDC11 CTD-2114J12.1 EFCC1 C6 WI2-89927D4.1 SYNJ2BP SEPTIN7P1 HNRNPCP10 GYG1P3 GIMAP8 SERBP1P5 ANKRD26P4 RP5-1163L11.2 PDE12 DNASE1L3 AC011530.4 MAGOH3P TECTA RP11-380G5.3
OSBPL11 DHFR2 KCTD18 SHLD2 PPP4R4 LCA5L MC4R RP11-1074O12.1 COX7CP1 POU5F1P4 SUCLG2 SNX18P4 THSD1 RP11-545J16.1 TRAV13-1 ROPN1B SLC39A9 TRAPPC6B GSTA9P RP11-407N17.3 SRP54 CTB-159G17.4 GPHN DORIP1 ALAS1
AKAP6 AK2P2 ITSN2 OTUD4P1 STRN3 RP11-553D4.2 ALDH6A1 NEMF RNASE6 RP11-108F13.2 HMGN1P3 LRRC34 MDGA2 PRB2 ACAD9 CDADC1 LILRP1 SLC35A3 JPH4 UBA5 AKAP3 RP11-104G3.7 SLC35A5 SNX4 RP11-886H22.1
TMSB4XP6 RP11-225N10.3 RP11-259F16.3 TDRD15 CCR1 ST3GAL6 MYO5BP1 KCNK17 NPM1P29 ANKRD34B TOMM70 RBM7 RP11-160A9.3 IQGAP2 C11orf71 COX11P1 CPB2 HMGCLL1 DYDC1 PGBD3 RPS15AP16 KCNMB2 ARHGAP20 TRAV17 NUDT16L2P
